Gene list: Titi monkey adenovirus ECC-2011 pIIIa
Species: Homo sapiens
Database: Enrichr library Virus-Host PPI P-HIPSTer 2020
Set type: human proteins that interact, or are predicted to interact, with a virus or viral protein
Resource: http://phipster.org/

Genes (24):
ATM, YWHAH, HSPA4, CTNNB1, FN1, STAT1, EP300, YWHAE, YWHAB, YWHAQ, VARS1, ESR1, GRB2, HSPA5, SRC, CDK2, CSNK2A1, STAT3, YWHAG, BAG3, HSPA8, SFN, APP, YWHAZ
